Gene list: cell surface receptor signaling pathway (GO:0007166)
Species: Danio rerio
Database: FishEnrichr library GO Biological Process GeneRIF
Set type: genes linked to the term through PubMed papers that mention both

Genes (11):
egfl7, gdf6a, gper1, gpr132b, hey1, myd88, notch3, npr2, tlr5a, tlr5b, wwtr1
